# G-protein coupled amine receptor activity (GO:0008227)

Organism: Caenorhabditis elegans
Source: WormEnrichr library GO Molecular Function AutoRIF
Set type: genes linked to the term through PubMed papers that mention both

Genes (20):
- cha-1 (Choline O-acetyltransferase)
- unc-77 (Sodium leak channel NALCN)
- dop-3 (Dopamine receptor 3)
- mod-1 (Serotonin-gated chloride channel mod-1)
- gbb-1 (G-protein coupled receptors family 3 profile domain-containing protein;Gamma-aminobutyric acid type B receptor subunit 1)
- mod-5 (Transporter)
- nca-2 (Ion transport domain-containing protein)
- gar-2 (G-protein coupled receptors family 1 profile domain-containing protein;Muscarinic acetylcholine receptor gar-2)
- tph-1 (Biopterin-dependent aromatic amino acid hydroxylase family profile domain-containing protein)
- F46C5.9 (WD_REPEATS_REGION domain-containing protein)
- unc-4 (Homeobox protein unc-4)
- cat-4 (GTP cyclohydrolase 1)
- ser-7 (G-protein coupled receptors family 1 profile domain-containing protein)
- swip-10 (Metallo-beta-lactamase domain-containing protein 1)
- rgs-8.2 (RGS domain-containing protein)
- pkc-1 (Protein kinase C;Protein kinase C-like 1B)
- bas-1 (Aromatic-L-amino-acid decarboxylase)
- egl-1 (Programmed cell death activator egl-1)
- ser-4 (G-protein coupled receptors family 1 profile domain-containing protein)
- grk-2 (G protein-coupled receptor kinase 2)
